Organism: Homo sapiens
Source: DSigDB
Evidence: PubChem bioassay activity

Targets (2):
- CYP1A2 (cytochrome P450 family 1 subfamily A member 2)
- CYP3A4 (cytochrome P450 family 3 subfamily A member 4): Potency 15.8489 uM

Compound: Sch-28080
